'de novo' CTP biosynthetic process
Schizosaccharomyces pombe, Gene Ontology annotations

The chemical reactions and pathways resulting in the formation of cytidine 5'-triphosphate (CTP) from simpler components.

Identifier: GO:0044210
Synonyms: 'de novo' cytidine 5'-triphosphate biosynthetic process
Parent terms: is a CTP biosynthetic process
Aspect: biological process
Evidence codes: IEA electronic annotation

Genes annotated directly (1):
- cts1 (CTP synthase Cts1): involved in, IEA
